maintenance of centrosome location
Xenopus tropicalis, Gene Ontology annotations

Any process in which a centrosome is maintained in a specific location within a cell and prevented from moving elsewhere.

Identifier: GO:0051661
Parent terms: is a centrosome localization; is a maintenance of organelle location
Aspect: biological process
Evidence codes: IBA biological aspect of ancestor

Genes annotated directly (3):
- akap9 (A-kinase anchoring protein 9): involved in, IBA
- spout1 (SPOUT domain containing methyltransferase 1): involved in, IBA
- tbccd1 (TBCC domain containing 1): involved in, IBA
